Transcription factor: CREB1 (cAMP responsive element binding protein 1)
Species: Homo sapiens
Database: ChEA3 tissue library, skin
Content: genes co-expressed with the factor in samples of this tissue

Co-expressed genes (300):
OSBPL8, LRRC8B, FAM135A, B3GNT2, ARFGEF1, HEATR5B, ATAD2B, MBTD1, BRWD3, TMEM65, ZC3H6, MAP3K2, CD2AP, HIPK3, PLEKHA1, REST, HOOK3, NFIB, TMEM106B, SMAD4, AFF1, TC2N, PPP4R3A, PANK3, KMT2E,
FGFR1OP2, BCL11A, PGAP1, LNX2, EMB, IPMK, TRIM33, ARL5A, NHLRC3, NHLRC2, ATF7IP, CDC73, TMX1, PTBP3, RASA2, P2RY1, YTHDC2, SPOPL, ZC3H11A, ARAP2, SLC35A3, CTDSPL2, YTHDC1, PPM1L, PPM1B,
APPL1, MED13, MAP3K1, NIPAL1, RMND5A, SLMAP, AFTPH, TMEM168, IL33, CNOT6L, FEM1B, NEBL, CRLF3, HIPK1, GLB1L3, GPBP1L1, EPS15, FBXW7, TJP1, ZNF770, UBN2, HYCC2, MIER3, CFAP97, CLPX,
SMARCAD1, KIF21A, NAB1, LY75, PCMTD1, CDC42SE2, ELK4, DCAF17, PCF11, PIK3CB, FOXN2, MBOAT2, BCL11B, GAN, HOOK1, MARCHF1, KRAS, RASSF9, ICE2, RAB3IP, CARNMT1, BAZ2B, RCAN3, CLCN3, TET2,
GRIP1, DOCK9, LRRC1, MOB1B, LRIG2, CDC37L1, MPP7, RORA, MTX3, ZNF431, C21orf91, ZNRF2, UBE3A, DICER1, MRTFB, PJA2, NFIA, ZC2HC1A, GTF2A1, TIAM1, LSM14A, MAP4K5, KDM7A, SHTN1, CLINT1,
FAM76B, VPS36, DDI2, JMY, OXR1, CUL3, CMTM6, USP32P2, IRAG2, INO80D, TPRG1, GALNT1, L3MBTL4, RABGAP1L, PEX1, PLEKHF2, SLC44A1, DNAJB14, ADAM28, POLR2M, BRD10, YES1, PPP1R2, CLDND1, CEP44,
GCA, CNOT6, P2RY14, PDCD4, AKAP11, FGFR2, SIAH1, NCOA3, CXADR, ZBTB43, NIPAL2, TULP4, NDUFA5, KLF8, ZNF626, RP11-504P24.3, ZBTB6, ZNF711, NDFIP2, TET3, MCTP2, ALG13, NCOA2, CPEB2, GPBP1,
MYO5C, LYPLA1, OGA, FAM204A, RNF144B, ARHGAP12, ZNF644, TTC39B, MAPK8, RAB6A, ZNF217, FOXO1, STRN, WDFY3, XRN1, RAB14, SLC9C1, ASXL2, ERMP1, MSL2, CDC50B, ROBO1, BRAF, SLC16A10, ABLIM1,
PRKAA1, IQGAP1, USP6, KRR1, ZMYM2, NPNT, SLC19A2, ZFP14, RELCH, CCSER2, ANKRD12, GRHL2, ARID4B, DLG2, CPEB4, ATF7IP2, SH3D19, TCF4, ZDHHC21, C2orf69, PANK1, PEX13, AP1AR, ZNF273, BRWD1,
KLF3, MAL2, AADACL2, CA13, GLCCI1, RBM27, RASAL2, HACE1, HOMER2, ANKRD46, KATNBL1, TPD52, MYO6, AXIN2, ZMAT1, FBXO45, GAPVD1, PURB, TAF1, STYX, UBE4B, RAP2A, CACNB4, SPAST, NAP1L2,
MYB, ATP7A, ZBTB33, TNFRSF19, USP6NL, CLEC2A, CSRNP3, SELENOI, PUS7L, CD1E, PUM2, CUL5, ANKRD42, RNF38, DAAM1, ETV3, PPIG, SLC30A9, HOMER1, WAPL, ID4, LIFR, RAB10, MAP4K3, SESN3,
ZBTB34, PUS7, MREG, RNF149, AUTS2, N4BP2L1, SLC25A30, PREX2, GTPBP10, CD1A, PI4K2B, EIF4E3, CENPC, PLEKHG1, SH3BP2, SP4, SH3BGRL2, UVSSA, PRRC1, ZNF677, PPM1A, IBTK, SH3YL1, ATG2B, TSPAN13
